# HOXD9 (homeobox D9)

Organism: Homo sapiens
Source: ChEA3, GTEx co-expression library
Content: the 300 genes whose expression follows the factor's most closely across GTEx samples

Co-expressed genes (300):
HOXD10, HOXD11, HOXD3, HOXA11, ESR1, FRMD6-AS2, OSR2, TMEM200B, HOXD4, ADAM33, RSPO1, HOXD8, PGR, HOXA10, SOCS2-AS1, PBX1, IL17RD, EMX2, HOXD13, BNC2, DIO3OS, HOXA11-AS, MASP1, RERG, COL6A1,
HOXA13, NFATC4, DENND2B, GLI3, RIPOR3, SYTL4, RAP2C, MEIS1, PTK7, DCHS1, SUPT20HL1, GATA2, HOXD12, ZNF516, ADGRA2, PTGER3, NUMA1, ROR2, ISLR, SUPT20HL2, EBF4, SERTM2, SRRM1, SMO, WT1,
COL5A1, SOX13, AR, LINC02310, COL16A1, TSHZ3, HAND2-AS1, FAM138B, TRPC4, TCF23, PRLR, SULF2, ADAMTS19, DVL2, CLEC4F, COL6A2, HOXA6, CHD3, CAPN6, GLB1L2, GSTM2, NXNL2, ATP2B4, GJC1, WT1-AS,
SOCS2, EPHB4, WDR27, HOXA9, SLC37A3, MRGPRF-AS1, GPR161, SPON2, ZFP36L1, BOC, TTLL3, ZNF496, LINC02171, GAS1, ALDH1A2, CDKL1, CD81, KLHL13, MRGPRF, INTS11, AADACL4, SSC5D, KIZ, LINC00908, MEIS2,
KAT2A, NPHP3, NXN, CPA6, ZNF558, LINGO2, RAI2, KCNG1, TBC1D1, SRSF4, LINC01798, RPL10A, EMILIN1, ADAMTS9-AS2, TULP3, RBM5, PGM5-AS1, FRMD7, MED12, NOP53, LRRN4CL, LZTS2, TGFB1I1, TNRC18, FZD10-AS1,
ANAPC4, OLFML2A, VPS13B, NEURL1B, DDAH2, EMX2OS, THBS3, SERTAD4-AS1, CDH24, ZNF783, NBL1, CEP89, MICA, PML, RPL22, FAM193B, MUS81, RPS11, ZNF514, TIA1, TSHZ2, SRSF1, STRA6, PLEKHH2, STK3,
MATN2, LDB1, LRP6, ZFX, PHF3, SNCAIP, TEAD3, ZBED5, MITF, HOXB-AS3, CCDC14, EEF1A1, DVL3, ZNF559, CALHM2, DCP1B, PI4KB, SFRP1, ZNF83, PIAS3, RYK, SMAD5, SMARCE1, RAB34, ZNF354B,
PAMR1, TBL1X, RPS27A, MYO15B, CSNK1E, RPS6, SPICE1, ZFTA, ZNF662, RPRM, PDLIM7, TTC28, KCNQ1OT1, SENP6, MXRA8, SIN3B, ARHGAP6, INTS3, UNK, GATAD1, RPS24, HDAC7, SINHCAF, ABL1, HIC1,
MAP4K5, SAXO6, GLIS1, PAWR, ANKFY1, FOXP2, PIEZO1, RPL5, TRIOBP, TIAL1, FBXO17, STK26, GAS1RR, RPL13, CNTROB, SRRM2, CD27-AS1, LINC01797, LCMT1-AS2, CTTN, BMP1, RPS4X, CHRDL2, MID1, TRIP6,
ACIN1, ZNF500, CPXM1, RPL9, RERE, TAF1C, EDNRA, EFS, LIPI, KANK2, GFOD3P, PRP4K, SUN1, RPS3A, SH3PXD2A, CCNL2, ZNF512, ZNF333, RPS20, CDAN1, HP1BP3, PTMS, SNAPC2, PRPF3, FBXL7,
HOXB3, RPL35A, RBM6, RPL10, DIPK2B, ZNF280D, DDX39B, EVC2, USP3-AS1, RAB3IL1, OSBPL5, ZNF841, CRTAP, SEMA4C, ZNF214, MEIS3, ANKRD10, EVX1, COMMD6, THUMPD1, OLFML3, ZNF320, SPART-AS1, ABCD4, TTC28-AS1,
RPL8, CEP135, ILK, SHISAL1, RPL7, SRSF3, PTGFRN, CNTLN, ARNT, LIMS2, RBMX, ZNF343, SETMAR, EPC1, STON1, VPS54, MAML1, PARP16, RPL23, TRA2A, SETBP1, WDR75, KANSL3, HOXA-AS3, MAP3K4
